Phenotype: myopathy
Species: Mus musculus
Database: Mouse Genome Informatics, Mammalian Phenotype annotations of single-gene genotypes
Description: any abnormal condition or disease of the skeletal muscle
Identifier: MP:0000751
Parent terms: is a abnormal muscle physiology

Genes whose perturbation gives this phenotype (56):
- Agrn (agrin): Agrn<nmf380>/Agrn<nmf380>
- Ank1 (ankyrin 1, erythroid): Ank1<tm1Vso>/Ank1<tm1Vso> PMID:25354526
- Apobec2 (apolipoprotein B mRNA editing enzyme, catalytic polypeptide 2): Apobec2<tm1Msn>/Apobec2<tm1Msn> PMID:20022958
- Ar (androgen receptor): Ar<tm4(AR)Dmr>/Y PMID:16981011
- Asnsd1 (asparagine synthetase domain containing 1): Asnsd1<Gt(OST460318)Lex>/Asnsd1<Gt(OST460318)Lex> PMID:32638637
- Cacna1s (calcium channel, voltage-dependent, L type, alpha 1S subunit): Cacna1s<tm1.1Cann>/Cacna1s<tm1.1Cann> PMID:23187123
- Camkmt (calmodulin-lysine N-methyltransferase): Camkmt<tm1Rpav>/Camkmt<tm1Rpav> PMID:26247364
- Cav3 (caveolin 3): Cav3<tm1Mls>/Cav3<tm1Mls> PMID:11259414
- Chchd10 (coiled-coil-helix-coiled-coil-helix domain containing 10): Chchd10<em3Dpn>/Chchd10<em3Dpn> PMID:35700042
- Col13a1 (collagen, type XIII, alpha 1): Col13a1<tm1Pih>/Col13a1<tm1Pih> PMID:11583983
- Col15a1 (collagen, type XV, alpha 1): Col15a1<tm1Pih>/Col15a1<tm1Pih> PMID:11158616
- Col4a1 (collagen, type IV, alpha 1): Col4a1<deltaex40>/Col4a1<+> PMID:21625620
- Col6a1 (collagen, type VI, alpha 1): Col6a1<tm1Gmb>/Col6a1<tm1Gmb> PMID:9817932; Col6a1<tm1Gmb>/Col6a1<+> PMID:9817932
- Col6a3 (collagen, type VI, alpha 3): Col6a3<tm1Chu>/Col6a3<tm1Chu> PMID:23564457; Col6a3<tm2.1Chu>/Col6a3<tm2.1Chu> PMID:24563484; Col6a3<tm2.1Chu>/Col6a3<+> PMID:24563484
- Comp (cartilage oligomeric matrix protein): Comp<tm1Mbri>/Comp<tm1Mbri> PMID:19808781
- Coq9 (coenzyme Q9): Coq9<tm1.1Lcl>/Coq9<tm1.1Lcl> PMID:23255162
- Cryab (crystallin, alpha B): Cryab<tm1.1Ady>/Cryab<tm1.1Ady> PMID:21445271; Cryab<tm1.1Ady>/Cryab<+> PMID:21445271
- Csrp3 (cysteine and glycine-rich protein 3): Csrp3<tm1.1Rkn>/Csrp3<tm1.1Rkn> PMID:20044516
- Des (desmin): Des<tm1.1Ccrs>/Des<tm1.1Ccrs> PMID:25394388
- Dmd (dystrophin, muscular dystrophy): Dmd<mdx>/Dmd<mdx> PMID:6583703; Dmd<mdx>/Y PMID:6583703
- Dmpk (dystrophia myotonica-protein kinase): Dmpk<tm1Rdd>/Dmpk<tm1Rdd> PMID:8673132; Dmpk<tm1Rdd>/Dmpk<+> PMID:8673132
- Dnm2 (dynamin 2): Dnm2<tm2.1Ics>/Dnm2<+> PMID:32129442
- Fhl1 (four and a half LIM domains 1): Fhl1<tm1.1Mihi>/Y PMID:25274776
- Fkrp (fukutin related protein): Fkrp<tm1.1Pg>/Fkrp<tm1.1Pg> PMID:26574668
- Gaa (glucosidase, alpha, acid): Gaa<tm1Rabn>/Gaa<tm1Rabn> PMID:10838256; Gaa<tm2Rabn>/Gaa<tm2Rabn> PMID:10838256; Gaa<tm1.1Rabn>/Gaa<tm1.1Rabn> PMID:10838256
- Gmppa (GDP-mannose pyrophosphorylase A): Gmppa<tm1d(EUCOMM)Wtsi>/Gmppa<tm1d(EUCOMM)Wtsi> PMID:33755596
- Hspb8 (heat shock protein family B (small) member 8): Hspb8<tm1Vti>/Hspb8<tm1Vti> PMID:28780615
- Itga7 (integrin alpha 7): Itga7<tm1Burk>/Itga7<tm1Burk> PMID:16003770; Itga7<tm1Burk>/Itga7<tm1Burk> PMID:22798625
- Klhl31 (kelch-like 31): Klhl31<em1Eno>/Klhl31<em1Eno> PMID:28872460
- Klhl40 (kelch-like 40): Klhl40<tm1(KOMP)Vlcg>/Klhl40<tm1(KOMP)Vlcg> PMID:24960163
- Klhl41 (kelch-like 41): Klhl41<tm1a(KOMP)Wtsi>/Klhl41<tm1a(KOMP)Wtsi> PMID:28826497
- Lama2 (laminin, alpha 2): Lama2<dy>/Lama2<dy> PMID:18430779; Lama2<dy-7J>/Lama2<dy-7J> PMID:18430779; Lama2<tm1Stk>/Lama2<tm1Stk> PMID:9326364; 1 more
- Large1 (LARGE xylosyl- and glucuronyltransferase 1): Large1<myd>/Large1<myd> PMID:939913; Large1<myd-3J>/Large1<myd-3J>
- Ldb3 (LIM domain binding 3): Ldb3<tm1Chen>/Ldb3<tm1Chen> PMID:11696561; Ldb3<tm2Chen>/Ldb3<tm2Chen> PMID:12499364; Ldb3<tm3Chen>/Ldb3<tm3Chen> PMID:12499364
- mt-Co1 (cytochrome c oxidase I, mitochondrial): mt-Co1<m1Jiha> PMID:18276892
- mt-Rnr2 (16S rRNA, mitochondrial): mt-Rnr2<m1Dwa> PMID:11106380
- Mtm1 (X-linked myotubular myopathy gene 1): Mtm1<tm1.1Jman>/Y PMID:12391329; Mtm1<Gt(OST290577)Lex>/Y PMID:23109424
- Mypn (myopalladin): Mypn<tm1.1Epu>/Mypn<tm1.1Epu> PMID:28017374
- Notch3 (notch 3): Notch3<hpbk>/Notch3<hpbk>
- Obscn (obscurin, cytoskeletal calmodulin and titin-interacting RhoGEF): Obscn<tm1Chen>/Obscn<tm1Chen> PMID:19584095
- Pdss2 (prenyl (solanesyl) diphosphate synthase, subunit 2): Pdss2<kd>/Pdss2<kd> PMID:23150520
- Plau (plasminogen activator, urokinase): Plau<tm1Mlg>/Plau<tm1Mlg> PMID:11760891
- Plec (plectin): Plec<tm1Gwi>/Plec<tm1Gwi> PMID:9389647; Plec<tm2Gwi>/Plec<tm2Gwi> PMID:9389647
- pma (peroneal muscular atrophy): pma/pma PMID:3948960
- Ryr1 (ryanodine receptor 1, skeletal muscle): Ryr1<tm1.1Dhm>/Ryr1<+> PMID:19959667; Ryr1<m1Nisw>/Ryr1<+> PMID:25564733
- Samd4 (sterile alpha motif domain containing 4): Samd4<m1Btlr>/Samd4<m1Btlr> PMID:24799716
- Scn4a (sodium channel, voltage-gated, type IV, alpha): Scn4a<tm1.1Ljh>/Scn4a<tm1.1Ljh> PMID:18317596; Scn4a<tm1Ljh>/Scn4a<tm1Ljh> PMID:18317596; Scn4a<tm1Ljh>/Scn4a<+> PMID:18317596; 1 more
- Scn8a (sodium channel, voltage-gated, type VIII, alpha): Scn8a<7J>/Scn8a<7J>
- Slc25a4 (solute carrier family 25 (mitochondrial carrier, adenine nucleotide translocator), member 4): Slc25a4<tm2Dwa>/Slc25a4<tm2Dwa> PMID:9207786
- Stim1 (stromal interaction molecule 1): Stim1<tm1.1Pg>/Stim1<+> PMID:31666234
- Stmn1 (stathmin 1): Stmn1<tm1Wed>/Stmn1<tm1Wed> PMID:11839567
- Synm (synemin, intermediate filament protein): Synm<tm1.1Ics>/Synm<tm1.1Ics> PMID:25179606
- Tcap (titin-cap): Tcap<tm1Mkc>/Tcap<tm1Mkc> PMID:20233748
- Tpp1 (tripeptidyl peptidase I): Tpp1<m1J>/Tpp1<m1J>
- Trim32 (tripartite motif-containing 32): Trim32<Gt(BGA355)Byg>/Trim32<Gt(BGA355)Byg> PMID:19155210; Trim32<tm1Hdin>/Trim32<tm1Hdin> PMID:22299041
- Vcp (valosin containing protein): Vcp<tm1Itl>/Vcp<+> PMID:20957154; Vcp<tm1Itl>/Vcp<tm1Itl> PMID:23029473
